plasma cell leukemia
Danio rerio, Alliance of Genome Resources disease annotations

A plasma cell neoplasm that is characterized by the presence of a circulating clonal plasma cell count that exceeds 2x10^9/L or is 20% of the leukocyte differential count.

Identifier: DOID:9513
Synonyms: plasma cell leukaemia; plasma cell leukemias; plasmacytic leukaemia; plasmacytic leukemia; plasmacytic leukemias
Parent terms: is a multiple myeloma
Evidence codes: IEA electronic annotation

Associated genes (2):
- cd40 (CD40 molecule, TNF receptor superfamily member 5): implicated via orthology, IEA based on CD40 (Hsa)
- tert (telomerase reverse transcriptase): marker via orthology, IEA based on TERT (Hsa)
